Organism: Macaca mulatta
Source: Gene Ontology annotations
Aspect: molecular function
Evidence codes: IEA electronic annotation

Genes annotated directly (1):
- NTF3: enables, IEA

Further genes annotated to more specific terms (5):
- PIK3R1 (phosphoinositide-3-kinase regulatory subunit 1)
- FRS2
- SHC1 (SHC adaptor protein 1)
- PLCG1 (phospholipase C gamma 1)
- GRB2

GO term: neurotrophin receptor binding
Binding to a neurotrophin receptor.
Identifier: GO:0005165
Parent terms: is a cytokine receptor binding
Child terms with annotated genes: neurotrophin TRK receptor binding (5)
